Organism: Mus musculus
Source: MSigDB 2026.2.Mm, BioCarta pathways

Members (23):
- Stat1 (signal transducer and activator of transcription 1)
- Crkl (Crk like proto-oncogene, adaptor protein)
- Raf1 (Raf1 proto-oncogene, serine/threonine kinase)
- Mapk3 (mitogen-activated protein kinase 3)
- Map2k4 (mitogen-activated protein kinase kinase 4)
- Fos (Fos proto-oncogene, AP-1 transcription factor subunit)
- Pik3ca (phosphatidylinositol-4,5-bisphosphate 3-kinase catalytic subunit alpha)
- Bad (BCL2-associated agonist of cell death)
- Jak2 (Janus kinase 2)
- Hras (Hras proto-oncogene, GTPase)
- Bcr (BCR activator of RhoGEF and GTPase)
- Map3k1 (mitogen-activated protein kinase kinase kinase 1)
- Stat5b (signal transducer and activator of transcription 5B)
- Akt1 (Akt serine/threonine kinase 1)
- Map2k1 (mitogen-activated protein kinase kinase 1)
- Pik3r1 (phosphoinositide-3-kinase regulatory subunit 1)
- Grb2 (growth factor receptor bound protein 2)
- Myc (Myc proto-oncogene, bHLH transcription factor)
- Jun (Jun proto-oncogene, AP-1 transcription factor subunit)
- Sos1 (SOS Ras/Rac guanine nucleotide exchange factor 1)
- Pik3cg (phosphatidylinositol-4,5-bisphosphate 3-kinase catalytic subunit gamma)
- Mapk8 (mitogen-activated protein kinase 8)
- Stat5a (signal transducer and activator of transcription 5A)

Set: BIOCARTA_GLEEVEC_PATHWAY
Inhibition of Cellular Proliferation by Gleevec. The drug Gleevec (also known as imatinib mesylate or STI-571) was approved by the FDA in 2001 for the treatment of CML, chronic myeloid leukemia. While traditional cytotoxic cancer treatments such as chemotherapy or radiation therapy kill all dividing cells, Gleevec acts on a molecular target by a mechanism that is more specific to cancer cells. Traditional cytotoxic cancer agents have serious side effects such as nausea, weight loss, hair loss and severe fatigue that result from their lack of specificity in killing cells. Gleevec was designed as an inhibitor of a specific receptor associated with CML, and so produces less severe side effects than other cancer agents. CML is associated in most cases with a specific chromosomal defect, a translocation between chromosomes 9 and 22 that creates the Philadelphia chromosome. This translocation occurs at the site in the genome of a protein tyrosine kinase called abl, creating the abnormal bcr-abl protein, a fusion of the abl gene with another gene called bcr. The kinase activity of abl in the bcr-abl fusion is activated and unregulated, driving the uncontrolled cell growth observed in CML. White blood cells containing the bcr-abl mutation become able to proliferate in the absence of growth factors they normally require. Gleevec inhibits abl kinase activity, helping to reverse uncontrolled cell growth. Gleevec also inhibits the PDGF tyrosine kinase and the c-kit tyrosine kinase. There are a variety of cellular substrates of the bcr-abl kinase that may be involved in cellular transformation. Bcr-abl is associated with the cytoplasm as part of a large signaling complex. Some of the downstream factors in bcr-abl signaling include PI3 kinase/AKT and STAT transcription factors. The activation of bcr-abl also represses apoptosis through induction of anti-apoptosis factors such as Bad, allowing transformed cells to divide. JAK2 kinase activity appears to be one target of bcr-abl. Grb-2 phosphorylation by bcr-abl may play a role in down-regulation of tyrosine kinase signaling. STAT5 may be involved in the failure of apoptosis in bcr-abl cells. In addition to supporting the idea that cancer therapies targeting specific molecular targets should be efficacious with fewer side effects, Gleevec has also demonstrated that drugs inhibiting protein kinases can be developed successfully. Tyrosine kinases are important in a range of cellular processes, including other cancers, and will provide additional drug targets. Gleevec itself has already demonstrated potential in other cancers such as gastrointestinal stromal tumor that do not respond to existing treatments. Although Gleevec has produced very strong clinical responses in patients with early stage CML, patients with late stage disease have had an initial response followed by a relapse of drug resistant CML cells. Cancer cells in patients with Gleevec resistant cancer either had amplification of the bcr-abl gene, or mutation of a key amino acid involved in binding drug from threonine to isoleucine.
